positive regulation of protein ubiquitination
Homo sapiens, Harmonizome dataset GO Biological Process Annotations 2025

Any process that activates or increases the frequency, rate or extent of the addition of ubiquitin groups to a protein. (Gene Ontology, GO_0031398)

Link: http://amigo.geneontology.org/amigo/term/GO:0031398
Set type: biological process
Association: gene-biological process associations from curated gene annotations
Measurement: association by literature curation

Genes (77):
AMER1, ANGPT1, ARRDC3, ARRDC4, AXIN1, BCL10, BIRC2, BIRC3, BIRC7, CAV1, CDK5RAP3, CENPS-CORT, CENPX, COMMD1, COMMD3-BMI1, CRY1, CUL3, DERL1, DNAJA3, DNAJB2, FAM107A, FANCI, FANCM, FBXO33, FBXO4,
FBXW7, GSK3A, GSK3B, HAMP, HDAC3, HSPBP1, HUWE1, INAVA, KDM1A, KLHL40, LAPTM5, LRRK2, MAGEA2, MAGEC2, MALT1, MARCHF7, MTA1, MYCBP2, NDFIP1, NDFIP2, NSMCE3, PAXIP1, PDCD6, PEF1, PHF23,
PINK1, PLK1, PRICKLE1, PSMD10, PTTG1IP, RASSF1, RBX1, RCHY1, RIPK2, RPS2, SENP2, SEPTIN4, SPHK1, SPRTN, SPSB4, STUB1, TBC1D7, TRAF6, TRIB3, TSPYL5, UBB, UBE2D1, UBE2L3, UBE3A, UBQLN1,
WFS1, XIAP
